Organism: Homo sapiens
Source: Harmonizome dataset SynGO Synaptic Gene Annotations
Set type: biological term
Association: gene-biological terms associations from curated gene annotations
Measurement: association by literature curation

Genes (34):
IGF1, IGF1R, GHSR, CAMK4, DRD2, GRM3, NEFH, NGDN, SLC1A1, PLCB1, PPP3R1, SYNPO, SORCS3, CLMP, PRKACA, GHRL, NEFL, TRIO, RASGRF2, WNT5A, ATG5, PPP3CA, DRD1, TENT2, IQSEC1,
PTK2B, BRAF, INA, RASGRF1, NRGN, CHRM1, GNAO1, SNX14, DCC

Gene set: postsynaptic modulation of chemical synaptic transmission
